# spinal neurofibromatosis

Organism: Homo sapiens
Source: Alliance of Genome Resources disease annotations
Evidence codes: IAGP association of genotype and phenotype

A neurofibromatosis 1 characterized by bilateral neurofibromas of all spinal roots.

Associated genes (1):
- NF1 (neurofibromin 1): implicated, IAGP

Identifier: DOID:0070482
Synonyms: familial spinal neurofibromatosis; FNSF; FSNF; SNF; SPINAL NEUROFIBROMAS
Parent terms: is a neurofibromatosis 1
